Organism: Homo sapiens
Source: miEAA, miRTarBase mature

microRNAs (1):
- hsa-miR-335-5p

microRNA set: CT55
